Organism: Caenorhabditis elegans
Source: WormEnrichr library Anatomy AutoRIF Predicted zscore
Set type: genes predicted for the term from their co-expression with genes already linked to it

Genes (200):
T23F2.2, Y39G10AR.11, sem-4, syd-1, F54E4.3, F54D1.6, tax-6, gbb-1, fln-2, ncam-1, klc-2, mig-6, set-19, W03G11.4, bicd-1, F14B8.5, grdn-1, inx-1, R03H10.2, tns-1, gfrl-1, let-805, plc-1, F13D2.1, unc-44,
exc-7, nlg-1, W01C8.5, ddr-2, egl-15, dnbp-1, ldb-1, cdh-9, ZC190.4, H11E01.3, tsp-14, frm-5.1, unc-36, egl-8, B0198.3, ltd-1, kin-29, mig-39, vab-10, syd-2, lev-10, F32B5.7, fmil-1, unc-13, magi-1,
unc-43, zag-1, sorb-1, C11E4.6, unc-68, emb-9, mlk-1, dep-1, dlg-1, unc-82, hlh-30, hif-1, syg-2, jac-1, attf-4, kpc-1, hum-4, efn-2, rig-3, egl-30, rgl-1, F21C10.7, toca-1, klp-4, hda-4,
wdfy-3, mpz-1, lrch-1, slo-1, ddr-1, max-1, igcm-1, unc-83, rig-1, cdh-1, egl-19, exc-5, unc-33, sup-37, unc-73, ZK287.1, tpa-1, asd-2, dyc-1, set-30, unc-70, scd-1, fmi-1, dre-1, jmjd-3.1,
pitp-1, gldi-9, spv-1, apl-1, T28D6.4, unc-2, dys-1, tmem-24, ttyh-1, eps-8, lin-59, wdr-62, pat-2, soc-2, K09F5.6, nlr-1, unc-112, zoo-1, ptp-1, ptp-3, dlk-1, tag-278, tln-1, hlb-1, pry-1,
nep-21, ctbp-1, C02B10.3, blmp-1, rrc-1, inx-5, F25F8.1, cfi-1, frm-3, pan-1, tmc-2, jph-1, F43B10.1, lin-17, prmn-1, F46H5.4, F42C5.9, W06H8.6, mig-10, deb-1, unc-16, alg-1, plx-2, che-3, acy-1,
nep-2, shn-1, T13H5.1, uig-1, W05F2.4, F10G8.8, K05F1.6, frm-7, aex-3, rpm-1, rhgf-1, egl-10, rbc-1, bug-1, F33G12.6, fdgt-1, lrk-1, kin-2, dgk-1, gid-2, spc-1, tub-2, apa-2, rsf-1, acy-3,
syg-1, klp-3, unc-53, mrp-1, Y64G10A.7, bam-2, sup-12, ptrn-1, nhr-3, egl-44, clc-8, zfh-2, atgp-1, lin-14, ajm-1, gogo-1, ephx-1, C34F6.10, cpna-5, F11D5.1, nrx-1, dip-2, hum-6, madd-2, sma-9

Gene list: basal lamina
